Organism: Homo sapiens
Source: Harmonizome dataset HMDB Metabolites of Enzymes
Set type: metabolite
Association: protein-metabolite associations by manual literature curation
Measurement: association by literature curation

Genes (34):
- LIPC (lipase C, hepatic type)
- APOA5 (apolipoprotein A5)
- LIPA (lipase A, lysosomal acid type)
- MOGAT2 (monoacylglycerol O-acyltransferase 2)
- APOB (apolipoprotein B)
- PNPLA4 (patatin like domain 4, phospholipase and triacylglycerol lipase)
- CEL (carboxyl ester lipase)
- MGLL (monoglyceride lipase)
- APOE (apolipoprotein E)
- MOGAT3 (monoacylglycerol O-acyltransferase 3)
- APOA4 (apolipoprotein A4)
- APOC3 (apolipoprotein C3)
- APOA1 (apolipoprotein A1)
- PLB1 (phospholipase B1)
- CPT1B (carnitine palmitoyltransferase 1B)
- SLC27A1 (solute carrier family 27 member 1)
- CES1 (carboxylesterase 1)
- LIPE (lipase E, hormone sensitive type)
- PNLIPRP1 (pancreatic lipase related protein 1)
- CPT1A (carnitine palmitoyltransferase 1A)
- DGAT1 (diacylglycerol O-acyltransferase 1)
- PNPLA3 (patatin like domain 3, 1-acylglycerol-3-phosphate O-acyltransferase)
- PNLIPRP2 (pancreatic lipase related protein 2 (gene/pseudogene))
- CD36 (CD36 molecule (CD36 blood group))
- MOGAT1 (monoacylglycerol O-acyltransferase 1)
- LPL (lipoprotein lipase)
- LIPG (lipase G, endothelial type)
- CETP (cholesteryl ester transfer protein)
- CPT2 (carnitine palmitoyltransferase 2)
- P4HB (prolyl 4-hydroxylase subunit beta)
- DGAT2 (diacylglycerol O-acyltransferase 2)
- LIPF (lipase F, gastric type)
- MTTP (microsomal triglyceride transfer protein)
- PNLIP (pancreatic lipase)

Gene list: TG(20:3(5Z,8Z,11Z)/22:5(7Z,10Z,13Z,16Z,19Z)/22:1(13Z))
Link: http://www.hmdb.ca/metabolites/HMDB51356
